Organism: Mus musculus
Source: CellMarker 2.0
Tissue: Bone marrow
Condition: Undefined

Marker genes (8):
- Entpd1 (ectonucleoside triphosphate diphosphohydrolase 1): experiment (PMID 31836669)
- Scarb1 (scavenger receptor class B, member 1): reported as CD36; experiment (PMID 31836669)
- Lag3 (lymphocyte-activation gene 3): experiment (PMID 31836669)
- Ikzf2 (IKAROS family zinc finger 2): reported as Helios; experiment (PMID 31836669)
- Foxp3 (forkhead box P3): experiment (PMID 31836669)
- Havcr2 (hepatitis A virus cellular receptor 2): experiment (PMID 31836669)
- Tigit (T cell immunoreceptor with Ig and ITIM domains): experiment (PMID 31836669)
- Pdcd1 (programmed cell death 1): reported as PD-1; experiment (PMID 31836669)

Cell type: CD8+ T cell, Bone marrow, Undefined
Cell Ontology: CL:0000625
Papers: GCN9 drives macrophage and MDSC function and immunosuppression in the tumor microenvironment. Science immunology 2019 (PMID 31836669)
